GO Biological Process 2018
Organism: Drosophila melanogaster
Source: FlyEnrichr
Each entry lists genes annotated to a Gene Ontology biological process.

## negative regulation of terminal cell fate specification, open tracheal system (GO:0035155)
Genes: aop, sty, Delta, heca, salm, N

## dorsal/ventral lineage restriction, imaginal disc (GO:0007451)
Genes: vg, Delta, N, Ser, ap, fng

## compound eye cone cell fate commitment (GO:0042676)
Genes: pros, ru, sv, Delta, ebi, N, Egfr

## establishment of epithelial cell planar polarity (GO:0090163)
Genes: l(2)gl, sgg, Dlish, dsh, aPKC

## protein localization involved in establishment of planar polarity (GO:0090251)
Genes: Rho1, dachs, Dlish, ft, Shroom, ds

## proboscis development (GO:0048728)
Genes: pb, Dll, TfAP-2, Mnn1, spdi, wg

## positive regulation of crystal cell differentiation (GO:0042691)
Genes: DnaJ-1, Mlf, N, lz, wg

## response to auditory stimulus (GO:0010996)
Genes: Dnah3, nrv3, nompC, iav, Dnai2

## negative regulation of circadian sleep/wake cycle, sleep (GO:0042321)
Genes: Dop1R2, sand, Fbxl4, InR, trsn

## heterochromatin assembly (GO:0031507)
Genes: Su(var)3-9, Chrac-14, Fmr1, Dp1, SuUR, Su(var)205, Su(var)2-HP2

## sperm mitochondrion organization (GO:0030382)
Genes: milt, Pink1, ref(2)P, porin, fzo, park, Drp1

## positive regulation of mitochondrial fission (GO:0090141)
Genes: Fis1, Pink1, Pgam5, Mul1, Pgam5-2, park, Drp1

## regulation of mitochondrial fission (GO:0090140)
Genes: Fis1, Pink1, Marf, Pgam5, Mul1, Pgam5-2, park, Drp1

## cellular response to X-ray (GO:0071481)
Genes: Ku80, Stat92E, Irbp, Dsor1, EndoGI

## negative regulation of antimicrobial humoral response (GO:0008348)
Genes: Stat92E, Usp2, p38a, Jra, Pli, Dsp1

## cytokine-mediated signaling pathway (GO:0019221)
Genes: grnd, AdipoR, tub, Duox, dome

## R1/R6 cell differentiation (GO:0048052)
Genes: E(spl)mdelta-HLH, Past1, ttk, N, svp, phyl

## negative regulation of DNA replication (GO:0008156)
Genes: Nos, Rbf, geminin, E2f2, SuUR, plu, gnu

## mitochondrial calcium ion transmembrane transport (GO:0006851)
Genes: Letm1, CG43321, EMRE, MICU1, MCU

## mitochondrial calcium ion homeostasis (GO:0051560)
Genes: CG43321, sesB, EMRE, MICU1, MCU

## larval central nervous system remodeling (GO:0035193)
Genes: chic, EcR, rpr, spin, cib, grim

## cardiac muscle tissue development (GO:0048738)
Genes: Fit2, EcR, abd-A, wupA, tin, Fit1

## negative regulation of growth of symbiont in host (GO:0044130)
Genes: TSG101, shrb, EcR, Vps4, Rab7, Trpml, Hexo2, Vps28

## regulation of rhodopsin gene expression (GO:0007468)
Genes: EcR, Pph13, oc, sens, ss

## negative regulation of apoptotic signaling pathway (GO:2001234)
Genes: pnt, Raf, Ras85D, Egfr, Tango9

## notum cell fate specification (GO:0035310)
Genes: vn, salm, Egfr, ara, tup

## wing disc proximal/distal pattern formation (GO:0007473)
Genes: vg, dpp, tsh, N, Egfr, hh

## stem cell fate commitment (GO:0048865)
Genes: S, ham, rho, spi, Ras85D, Sara, Egfr, osa

## regulation of membrane potential in photoreceptor cell (GO:0016057)
Genes: Moe, VGlut, cac, Ekar, inaF-B, SK, inaF-D, Ih

## optomotor response (GO:0071632)
Genes: Ekar, Syn, ninaE, Ih, Ttc19

## regulation of photoreceptor cell axon guidance (GO:2000289)
Genes: NetB, Sema1a, NetA, Elp3, PlexA

## cytoskeletal matrix organization at active zone (GO:0048789)
Genes: Rab3-GEF, RhoGAP100F, Elp3, Rab3, Srpk79D, brp, Rbp

## nucleoside transport (GO:0015858)
Genes: Ent1, Ent3, CNT2, Ent2, CNT1

## nucleoside transmembrane transport (GO:1901642)
Genes: Ent1, Ent3, CNT2, Ent2, CNT1

## glutamine metabolic process (GO:0006541)
Genes: r, Gs2, Gs1, Ets97D, dmGlut, CG8132, GLS, Sps1

## positive regulation of oxidative phosphorylation (GO:1903862)
Genes: Pgk, bsf, Ets97D, CG9961, srl

## dorsal closure, amnioserosa morphology change (GO:0046664)
Genes: zip, FER, Rab11, crb, Rab5, Rac1, Sac1, alpha-Cat

## negative regulation of MAP kinase activity (GO:0043407)
Genes: sgg, Ptp61F, sty, MKP-4, bsk, ics, Fak, alph

## positive regulation of protein ubiquitination involved in ubiquitin-dependent protein catabolic process (GO:2000060)
Genes: trbl, rpr, sgg, Fbl6, Tnks, CG9951

## positive regulation of ecdysteroid biosynthetic process (GO:0045998)
Genes: eIF4EHP, fh, Ptth, Fdx2, Fdx1, ouib

